Congenital Epicanthus
Homo sapiens, DisGeNET, all sources

UMLS: C0678230
Class: Congenital Abnormality

Score 0.1 to 0.3 (414):
ACOX1 ACTB ACTG1 ALDOA ALX3 ANK1 ARVCF RERE ATP1A3 ATRX KIF1A BMP2 FOXL2 BRCA1 BRAF BRCA2 BUB1 BUB1B CAMK2A CBL CD79A CD79B CHD3 CHD4 CHRNA1
CHRNA7 CHRND CHRNG TPP1 COL1A1 COL1A2 COL3A1 COL5A1 COL5A2 COL11A1 COMT CREBBP CSNK2A1 CTBP1 CTNND2 DDX11 DHCR7 DHCR24 DLX4 DYNC1H1 DNMT3B DOCK3 DPH1 ATN1 SLC26A2
DVL1 DVL3 EEF1A2 MEGF8 ELN EP300 ERCC2 ERCC3 ERCC4 EXT2 EZH2 FANCA FANCC FANCD2 FANCE BPTF FANCB FANCF FANCG GPC4 FGD1 FGFR1 FGFR3 FGFR2 FOXG1
FLI1 FLNA FLNC FLT4 AFF2 FZD2 GABRD GATA1 GATA4 GJA1 GPC3 GP1BB GRIN2B GTF2E2 GTF2I HBA1 HBA2 HELLS HIC1 HNRNPH2 HNRNPU HOXB1 HRAS HSD17B4 IGHM
IGLL1 KCNH1 KCNJ8 KCNMA1 KCNQ1 KIF11 KRAS LETM1 LIG4 LIMK1 MAN2B1 MECP2 KMT2A ALDH6A1 MYCN MYH3 NF1 NONO NOTCH2 NOTCH3 NRAS ROR2 PAFAH1B1 PAH PBX1
PDE4D PDE6D PEX1 PEX6 PEX10 PEX12 PEX13 PEX14 PIK3C2A PIK3CA PIK3R1 PLOD1 PMM2 EXOSC9 PPP1CB PPP2CA PRKAR1A MAP2K1 MAP2K2 PTCH1 PTPN11 PEX19 PEX2 PEX5 QARS1
RAD51 RAD51C RAF1 RB1 DPF2 RET REV3L RFC2 RIT1 RMRP RPL10 RPS6KA3 RPS23 RPS28 RREB1 RYR1 SC5D SCN4A SIM1 SKI SLC3A1 SMARCA4 SMARCB1 SMARCC2 SMARCE1
SNRPB SON SOS1 SOX4 SOX5 SOX11 SRY SYT1 TAF1 TBX1 TBX2 TCF4 TCF3 TCF20 TFAP2A TRIO HIRA TWIST1 UBE3A UFD1 VEGFC CLIP2 WHCR NSD2 NELFA
WNT5A WNT7A XRCC2 XRCC4 YWHAE ZNF148 RNF113A KAT6A SHOC2 PDHX ALX1 SMC1A NAA10 ARID1A TRRAP CUL4B OFD1 PEX3 CNTNAP1 KCNAB2 ITGA8 CDK10 CASK CDK13 DCHS1
PTCH2 EED PEX11B BAZ1B SEMA5A FIBP BUB3 TRIP13 TRIP12 ZNHIT3 EFTUD2 LONP1 RECQL4 PEX16 EIF2AK3 PIGL TBX4 ADAMTS3 ADAMTS2 GTF2IRD1 PREPL SEC24C CEP57 SEMA3E KIAA0586
ZBTB24 KIAA0753 MED12 GNE ABCC9 HUWE1 GPC6 PQBP1 CERT1 ALG3 CD96 TUBB3 MAD2L2 ZBTB18 MAB21L2 EBP STAG2 WDR4 SEPTIN9 CPLX1 PNPLA6 MAPRE2 TLK2 MAN1B1 B4GALT7
PUF60 DHX30 CNOT1 ZNF292 SPART PLXND1 KDM6B RHOBTB2 SPECC1L KAT6B ATP6V0A2 PIGN AMACR RAB3GAP2 SIN3A AUTS2 TCTN3 FBXL4 HIBCH FGF20 SLC17A5 TBL2 PGAP2 UBE2T ANKRD11
BLNK SLC25A24 NSDHL TBX22 TPRKB MLXIPL IFT52 TMEM216 PHF21A WAC NBAS DYNC2LI1 SUFU RAB23 BCL11A FGFRL1 NANS SOX18 PRMT7 TMCO1 PUS7 AHI1 NSUN2 PHIP DYNC2I1
FANCL RFWD3 FANCI ASXL2 CHD7 OSGEP PIGV PEX26 CCDC88A IFT122 LMBRD1 LRRC8A INPP5E GJC2 SALL4 SNX14 GATAD2B TBC1D24 SHROOM4 ARID1B KIDINS220 COG6 HECW2 WDR35 IFT80
FANCM WDR19 ALX4 PIEZO2 PRDM16 XYLT1 NXN BCL11B TMEM237 VPS33A UPF3B CPLANE1 GNPTAB THOC6 FAT4 DYNC2H1 PALB2 CSPP1 GREB1L B9D2 COL18A1 MED25 TRAPPC9 CDCA7 BRIP1
TRAF7 UQCC2 COG8 SLX4 ZNF469 PIGO WDR73 PIGY SHANK3 DYNC2I2 UBE3B RSPRY1 PGAP3 IFT43 ADAT3 TOE1 TWIST2 DIS3L2 DNAJC21 MPLKIP AMER1 CCBE1 SPRED1 BMPER GLIS3
ARID2 TUBB JMJD1C BRAT1 EBF3 CHAMP1 KANSL1 PIGW UNC80 FAM149B1 KIF7 MYMK GTF2H5 KCNMA1-AS1

Score below 0.1, mostly text-mined (3):
- PIK3CB (phosphatidylinositol-4,5-bisphosphate 3-kinase catalytic subunit beta)
- ADNP (activity dependent neuroprotector homeobox)
- ZIC4 (Zic family zinc finger 4)
